# nucleoside diphosphate phosphatase activity

Organism: Mus musculus
Source: Gene Ontology annotations
Aspect: molecular function
Evidence codes: EXP inferred from experiment; IDA direct assay; IEA electronic annotation; ISO sequence orthology; ISS sequence or structural similarity

Catalysis of the reaction: a nucleoside diphosphate + H2O = a nucleoside monophosphate + phosphate.

Genes annotated directly (11):
- Cant1 (calcium activated nucleotidase 1): enables, IEA; ISS; ISO
- Entpd1 (ectonucleoside triphosphate diphosphohydrolase 1): enables, IDA PMID:11929769; ISS; ISO; IEA
- Entpd2 (ectonucleoside triphosphate diphosphohydrolase 2): enables, IDA PMID:11929769; EXP PMID:18404504; EXP PMID:9624117; IEA; 1 more
- Entpd3 (ectonucleoside triphosphate diphosphohydrolase 3): enables, IDA PMID:15130768; IEA; ISO
- Entpd4 (ectonucleoside triphosphate diphosphohydrolase 4): enables, IEA; ISS; ISO
- Entpd5 (ectonucleoside triphosphate diphosphohydrolase 5): enables, EXP PMID:10369669; EXP PMID:21074248; IEA; ISO
- Entpd6 (ectonucleoside triphosphate diphosphohydrolase 6): enables, IEA; ISS; ISO
- Entpd7 (ectonucleoside triphosphate diphosphohydrolase 7): enables, ISO PMID:11278936
- Entpd8 (ectonucleoside triphosphate diphosphohydrolase 8): enables, IDA PMID:15122917; ISO; IEA
- Nudt18 (nudix hydrolase 18): enables, IEA
- Nudt5 (nudix hydrolase 5): enables, IDA PMID:10722730; IEA

Further genes annotated to more specific terms (10):
Adprm, Alpl, Gbp2, Gbp2b, Gbp7, Nudt15, Nudt16, Nudt16l2, Pgp, Slc25a42

Identifier: GO:0017110
Synonyms: nucleoside diphosphatase activity; nucleoside-diphosphatase activity
Parent terms: is a pyrophosphatase activity
Child terms with annotated genes: GDP phosphatase activity (12); CDP phosphatase activity (6); ADP phosphatase activity (10); 8-oxo-dGDP phosphatase activity (3); 8-oxo-GDP phosphatase activity (1); 8-hydroxy-dADP phosphatase activity (1); UDP phosphatase activity (9); dIDP phosphatase activity (2); IDP phosphatase activity (8)
